# vesicle membrane

Organism: Homo sapiens
Source: Harmonizome dataset GO Cellular Component Annotations 2023
Set type: cellular component
Association: gene-cellular component associations from curated gene annotations
Measurement: association by literature curation

The lipid bilayer surrounding any membrane-bounded vesicle in the cell. (Gene Ontology, GO_0012506)

Genes (70):
- SPIRE1 (spire type actin nucleation factor 1)
- AP1S1 (adaptor related protein complex 1 subunit sigma 1)
- TMEM184A (transmembrane protein 184A)
- AP1B1 (adaptor related protein complex 1 subunit beta 1)
- CLU (clusterin)
- NSG2 (neuronal vesicle trafficking associated 2)
- AP1S2 (adaptor related protein complex 1 subunit sigma 2)
- SLC2A4 (solute carrier family 2 member 4)
- GPER1 (G protein-coupled estrogen receptor 1)
- RAB10 (RAB10, member RAS oncogene family)
- SLC75A1 (solute carrier family 75 member 1)
- ASPSCR1 (ASPSCR1 tether for SLC2A4, UBX domain containing)
- C2CD5 (C2 calcium dependent domain containing 5)
- SLC30A1 (solute carrier family 30 member 1)
- TRIM72 (tripartite motif containing 72)
- AP1G1 (adaptor related protein complex 1 subunit gamma 1)
- TMEM67 (transmembrane protein 67)
- RAB4A (RAB4A, member RAS oncogene family)
- MYO5B (myosin VB)
- DYSF (dysferlin)
- AP1S3 (adaptor related protein complex 1 subunit sigma 3)
- IYD (iodotyrosine deiodinase)
- SLC12A2 (solute carrier family 12 member 2)
- RAB11A (RAB11A, member RAS oncogene family)
- SPIRE2 (spire type actin nucleation factor 2)
- ENTPD7 (ectonucleoside triphosphate diphosphohydrolase 7)
- KIF1B (kinesin family member 1B)
- MREG (melanoregulin)
- RALA (RAS like proto-oncogene A)
- RIPOR1 (RHO family interacting cell polarization regulator 1)
- ABCA3 (ATP binding cassette subfamily A member 3)
- AP1M2 (adaptor related protein complex 1 subunit mu 2)
- FMN2 (formin 2)
- NOS3 (nitric oxide synthase 3)
- CLCN3 (Cl-/H+ antiporter 3)
- ARRB1 (arrestin beta 1)
- APPBP2 (amyloid beta precursor protein binding protein 2)
- SLC4A11 (solute carrier family 4 member 11)
- SGSM1 (small G protein signaling modulator 1)
- APPL1 (adaptor protein, phosphotyrosine interacting with PH domain and leucine zipper 1)
- ACP3 (acid phosphatase 3)
- STING1 (stimulator of interferon response cGAMP interactor 1)
- ZNRF2 (zinc and ring finger 2)
- GIPC1 (GIPC PDZ domain containing family member 1)
- SLC28A2 (solute carrier family 28 member 2)
- SLC26A6 (solute carrier family 26 member 6)
- BAIAP2L2 (BAR/IMD domain containing adaptor protein 2 like 2)
- SLC39A13 (solute carrier family 39 member 13)
- NOS1 (nitric oxide synthase 1)
- STK26 (serine/threonine kinase 26)
- RAB21 (RAB21, member RAS oncogene family)
- ECE2 (endothelin converting enzyme 2)
- AP1M1 (adaptor related protein complex 1 subunit mu 1)
- AQP5 (aquaporin 5)
- SNX9 (sorting nexin 9)
- ANXA4 (annexin A4)
- HTT (huntingtin)
- PIKFYVE (phosphoinositide kinase, FYVE-type zinc finger containing)
- VOPP1 (VOPP1 WW domain binding protein)
- NOS2 (nitric oxide synthase 2)
- TRARG1 (trafficking regulator of GLUT4 (SLC2A4) 1 (gene/pseudogene))
- SH3BP5 (SH3 domain binding protein 5)
- TOR1A (torsin family 1 member A)
- LAMP5 (lysosome associated membrane protein 5)
- GAD1 (glutamate decarboxylase 1)
- SYNJ1 (synaptojanin 1)
- DGKQ (diacylglycerol kinase theta)
- GBP1 (guanylate binding protein 1)
- VAMP5 (vesicle associated membrane protein 5)
- RAB11FIP2 (RAB11 family interacting protein 2)

Link: http://amigo.geneontology.org/amigo/term/GO:0012506
